Organism: Mus musculus
Source: miEAA, GO Annotations indirect mature

microRNAs (2):
- mmu-miR-15a-5p
- mmu-miR-541-5p

microRNA set: mitotic metaphase (GO:0000089)
